Organism: Xenopus tropicalis
Source: Gene Ontology annotations
Aspect: biological process
Evidence codes: IBA biological aspect of ancestor; IEA electronic annotation

Genes annotated directly (1):
- hsd17b1 (hydroxysteroid (17-beta) dehydrogenase 1): acts upstream of or within, IEA | involved in, IBA

Genes annotated directly: acts upstream of or within, IEA (5):
- XB1000829 (uncharacterized XB1000829)
- rdh8 (retinol dehydrogenase 8)
- hsd17b12 (hydroxysteroid (17-beta) dehydrogenase 12)
- LOC100491569 (retinol dehydrogenase 8)
- hsd17b7 (hydroxysteroid (17-beta) dehydrogenase 7)

GO term: estrogen biosynthetic process
The chemical reactions and pathways resulting in the formation of estrogens, C18 steroid hormones that can stimulate the development of female sexual characteristics. Also found in plants.
Identifier: GO:0006703
Synonyms: estrogen anabolism; estrogen biosynthesis; estrogen formation; estrogen synthesis; oestrogen biosynthesis; oestrogen biosynthetic process
Parent terms: is a estrogen metabolic process; is a hormone biosynthetic process; is a steroid hormone biosynthetic process
